microRNA set: cellular response to serotonin (GO:1904015)
Species: Rattus norvegicus
Database: miEAA, GO Annotations indirect mature

microRNAs (2):
- rno-miR-181a-5p
- rno-miR-218a-5p
